GO term: medium-chain fatty acid catabolic process
Species: Danio rerio
Database: Gene Ontology annotations
Description: The chemical reactions and pathways resulting in the breakdown of a medium-chain fatty acid. A medium-chain fatty acid has an aliphatic tail containing 6 to 12 carbons.
Identifier: GO:0051793
Synonyms: medium chain fatty acid catabolic process; medium chain fatty acid catabolism; medium-chain fatty acid breakdown; medium-chain fatty acid catabolism; medium-chain fatty acid degradation
Parent terms: is a fatty acid catabolic process; is a medium-chain fatty acid metabolic process
Aspect: biological process
Evidence codes: IBA biological aspect of ancestor

Genes annotated directly (3):
- abhd2a (abhydrolase domain containing 2, acylglycerol lipase a): involved in, IBA
- abhd2b (abhydrolase domain containing 2, acylglycerol lipase b): involved in, IBA
- acadm (acyl-CoA dehydrogenase medium chain): involved in, IBA
